RCC1
Homo sapiens, Harmonizome dataset Pathway Commons Protein-Protein Interactions

regulator of chromosome condensation 1.  (NCBI Entrez Gene Database, 1104)

Link: http://www.ncbi.nlm.nih.gov/gene/1104
Set type: interacting protein
Association: protein-protein associations from low-throughput or high-throughput protein-protein interaction data
Measurement: association by data aggregation

Genes (984):
AKR1C1, MYL12B, NOLC1, DDX46, LRIF1, SRI, ACTC1, DDX6, RPS8, HBG1, AARS1, HNRNPH2, NTPCR, PABPC4, STAT5B, VDAC1, MRPS28, NGFR, GAPDH, MYH10, APEX1, DIAPH1, MAP4, NHP2, BICD2,
HNRNPAB, UBE2M, ARF6, RPS28, CAPZA1, TUBB6, MCM5, IPO4, LRRC59, POLR3A, ESYT2, DKC1, PDCD6IP, NCBP1, RPL19, H3C2, NOP56, ATP5F1B, RPL29, FSCN1, GOLGA7, DYNC1H1, ACAT1, RUVBL2, SART1,
PRKDC, YARS1, YWHAE, SDHA, HSPA8, EIF3B, RFC4, DHRS2, DAZAP1, CHGB, NUDT21, TRMT2A, TAF15, MACROH2A1, ERLIN1, RAP1B, ACOT9, PSMA1, EPN1, HNRNPD, RPL10, PEG10, RPL18, KRT10, FUBP1,
NAA15, RAE1, KRT6A, PSPC1, H1-10, DHX38, EPB41, GAR1, PSMD12, SF3A3, KRT2, RPL4, SNRPB2, TRMT61A, IK, PHB2, RARS1, PHGDH, TAGLN2, RPS15, GALE, LONP1, SSB, TIA1, GTPBP4,
DNAJB1, BLVRB, CSAD, VARS1, PIN1, MDH2, RPL10A, SNRPB, YWHAQ, PDAP1, SRP14, NECAP2, ACTR2, RPS12, IDI1, DDOST, HNRNPC, RPS21, EIF2S2, STXBP3, SRSF9, CHD4, KRT8, RBM3, ST13,
SF3B5, H3-3A, MARCKS, ARPC4, MRPS6, MTHFD1, GTPBP1, FN1, HSPG2, COMT, H2AC19, ERLIN2, HNRNPK, APOBEC3C, CPSF7, RPS4X, GLRX3, COPB1, HDLBP, TFRC, RAN, TMPO, DLD, RAC1, RBM10,
VARS2, G3BP1, DYNC1I1, PHF5A, RPL23, RBM4, MARS1, PYCR2, H2BC7, UBL5, STMN1, IMPDH2, SF1, RPS19, STIP1, CPSF6, RPL13A, NCSTN, PRMT5, NUP93, FAU, SF3B3, GTF2B, RPL27A, LCP1,
DHX9, ARAP1, LSM3, DHX15, SEC31A, PPIH, TPX2, EIF3I, NUCLEOLIN, HNRNPL, TRMT112, RPP30, SYK, FLOT1, STRAP, PUS7, RBBP4, MRPL43, SDF4, CAPRIN1, SRSF3, RPS18, AP2B1, HNRNPH3, ZC3H11A,
SRSF6, MTREX, TBC1D15, ZNF135, VASP, POLR2E, NDUFA5, TUBB4B, NDUFA9, HEXIM1, EFTUD2, TCERG1, ATP5F1C, EIF4G2, BAG2, DDX1, IMMT, TK1, PPP1R8, RPS17, H1-2, CNP, GUF1, RPS23, SLIRP,
SLC3A2, ACP1, DDX18, DDX39B, SLC25A1, RANBP3, CCT8, LUC7L3, DDX21, DNM2, HK2, DDX54, PRPF4, RPS3, POLR2B, ACTBL2, PUF60, CAPN1, CHMP2A, TRAP1, PSMD9, PAFAH1B3, HP1BP3, TJP2, RTCB,
LDHA, RANBP2, ABCF1, CAD, POLRMT, CACYBP, NMT1, RAVER1, KPNA2, ILK, HSPE1, KMT2B, ITGAV, EEF2, KARS1, AFDN, HLA-B, FARSB, ASNS, RPL3, PPP2CA, LDHB, KANK2, MAPK1, SMAP2,
CYCS, SUMO2, PGD, NDUFV2, NAPG, DDX47, PTGES3, ILF3, CCT3, RBMX, SUB1, GNAI3, RACK1, G6PD, FLOT2, CLTA, SRP9, PGK1, DARS1, RAB10, INPPL1, CDK1, RAC2, SMARCA4, RPL30,
SNRPD3, PABPN1, HNRNPA3, EWSR1, UCK2, HSP90AA1, ANXA2, HNRNPM, XRCC5, GLUD1, CRELD2, EIF5, NME2, ATP6V1B2, SFPQ, PSMD13, SEPTIN11, RPL36, MRTO4, SSBP1, NUP155, RPS7, ACO2, HBE1, PCMT1,
PRPF3, PPA1, YWHAB, MPP1, PEG3, VIM, CPSF2, CFL1, XPO5, POLR3C, ATP5F1A, HMGB1, KIF2C, RNH1, PTPN23, UBAP2L, NUP214, TFPI, H2BC13, RPS26, SNRNP200, MYBBP1A, H2BC12L, PHF14, SSRP1,
SNRPF, TMEM214, U2AF2, CLIC2, SMCHD1, SUPT5H, HS2ST1, HIP1, PSMD11, MATR3, CORO1B, MRPS34, RPS9, EPS15L1, FLAD1, GTF2F2, ARL2, PUM1, MDN1, AHNAK, LRRC47, PRP4K, ITGB1, EIF4B, PPP1R10,
CWC27, P4HB, ETF1, SUPV3L1, PABPC1, NDUFS3, FASN, CRKL, ITGA4, SEC22B, UBR4, HOXD8, CAPNS1, PRRC2C, MCM2, HADHA, RPL17, VCAM1, TSLIG3B, RPS20, SUMO3, SNRPD2, CAPZB, MACF1, GSTP1,
EEF1B2, DNAJC8, PRKCB, ARCN1, NACA, PLK1, ANXA1, AP2M1, SMC3, TOP2A, SEPTIN9, DBN1, HEXIM2, ATAD3A, COPE, PSMB3, PICALM, TPM3, MYL4, HSPD1, NTMT1, LGALS1, CNN2, KHSRP, DDX5,
PRDX1, PIK3R2, PPP1CA, EHHADH, TGM2, ADAMTSL4, PCBP1, LARS1, PDLIM5, ESF1, PRMT1, WIZ, SPRED1, PTPN11, SRSF5, PARP1, NELFB, CHKA, ACLY, RCC2, WDR36, AIMP2, KRT9, ASF1A, GCN1,
CSNK1A1L, GMPS, USP10, TLN1, IMP3, SEC24C, CNOT1, KIDINS220, PLEC, PDCD10, SCAF4, NAPA, H1-4, ACACA, PRPF6, GSTO1, PELP1, SARS1, YWHAZ, PSMB1, TRIM28, PSMA6, TAL1, RPS24, ME2,
UNC119, PSMA2, PPP1CC, TUFM, RANGAP1, NUP98, UTP18, POLR2C, SPTBN1, ACOT13, CSNK2A1, IST1, VAPA, HDGF, ELAVL1, LMNA, PDHB, RPL6, KRT31, CLPB, GP1BB, NQO1, VPS26A, HKDC1, RPL35,
TFAM, EIF3K, CCAR1, PSMB5, HSPA9, EIF3D, RBM14, TTC9C, HADHB, H4C6, EMG1, G3BP2, HSPA6, SUZ12, LASP1, CCT7, PDIA6, CBX5, AIMP1, EIF2S3, MBNL1, H2AX, TLE1, ATP5PO, ARF1,
RPL31, CLTC, GANAB, VRK1, RPL8, TNPO1, CORO1C, IPO5, ZW10, LYPLA2, PYCR1, VDAC2, ACTN4, YBX1, MRPL19, PTMA, AGFG1, CHCHD3, CLNS1A, HNF4A, OLA1, RPL23A, RBM42, MEMO1, BROX,
CBX1, PSIP1, PPP2R1A, MRPL13, HSDL2, SND1, VPS35, HSPB1, RTRAF, CSDE1, LSM12, USP15, MCM6, EIF2S1, QKI, SRSF1, WDR77, HSPA5, FUBP3, EIF3F, GEMIN5, HNRNPR, ARPC3, RPL14, ITSN2,
CSNK1A1, NUDC, FLNB, RPL28, DBR1, RPLP2, CPNE1, EIF3E, RAP2B, ZNF787, HNRNPDL, EML4, CDC5L, USP4, TKT, THOC2, YES1, ASPH, RPS15A, H2AC20, TYMS, HSD17B10, RPS4Y1, AP2S1, DDX3X,
RAB35, NXF1, RPL15, SF3B2, RANBP1, RGPD6, ITGA5, XRCC6, RPL22, EIF4A1, LARP1, RALY, SNRPC, RNF2, EPRS1, TSN, TSR1, DDAH2, RPL21, ANKRD17, UBE2NL, STON2, RPL13, SF3A1, PGAM5,
ALDH1B1, AKAP8, MAPRE1, PDCD5, KHDRBS1, CCT5, DPY30, ADAR, PSMB2, HMGB3, NME1, FLNA, PCNA, NONO, UPF1, SERBP1, PI4KA, H3-4, H2AZ2, ILF2, HMGB2, ARF5, RPS5, RPS27, SLC25A5,
DDX17, EIF3C, NOP2, LUC7L, ACTB, IARS1, DRG1, GNB1, HIP1R, PCBP2, NUP188, IGHG1, SRM, GDI2, PSMA3, BAG6, HNRNPU, DUS3L, MRPS12, KRT19, RPL26, CLTB, APLP1, CDK2AP2, MCM3,
FDFT1, DECR1, PFKP, ATXN2L, LRPPRC, VCP, TOP1, RPS3A, RPL5, VCL, PSMD3, RPS11, TUBB3, NELFCD, DEK, LRBA, SAR1B, TUBB, RPL24, ALDOA, ECPAS, TRAF6, SART3, ARHGEF1, CPSF1,
IGF2BP2, MRPS23, FLNC, SNRPA1, PRDX6, RPLP0, TARDBP, GTPBP10, KRT1, H2BC11, DNAJC7, KPNA4, TNIK, EIF4E, CSNK2B, POLR1C, NUP205, PUS1, CIRBP, KRT5, FARP1, HNRNPH1, CCT4, PECR, H2BC21,
PIP4K2A, EPS15, UBE2I, IGF2R, CCT6A, TRAPPC3, FKBP4, NUP210, SF3B1, POP5, EEF1E1, FIP1L1, QARS, EMD, RPS6, ZYX, NSUN2, AP2A1, FUS, CSE1L, XRN2, EIF4G1, TFB2M, DDX55, ABT1,
ZC3HAV1, BMP2K, TSLIG3A, KPNA3, SPATS2L, PSMG1, H1-5, FAF1, MCM4, RPL38, BOLA2, CLIC1, KRT18, PSMA5, GTF2I, CNBP, HDAC1, AKR7A2, SAR1A, SCAP, UBC, SNAP23, PRPF19, FBL, FERMT3,
MKI67, PFKL, SNAP29, PDCD6, SIPA1, SEC61B, RRP12, AP2A2, HNRNPA2B1, U2AF1, HNRNPA0, YTHDF2, RPL7A, GART, RPSA, MYL6, CD2AP, PAFAH1B2, TOMM34, MSN, SEC23B, CELF2, LSM14A, VPS28, PES1,
SRSF2, TCP1, MYH9, VTA1, EIF4H, HNRNPLL, TPR, TRMT6, CBX3, PSME3, NUSAP1, RPL11, BYSL, PRDX3, HNRNPA1, DHX16, RSU1, RNMT, RPA1, DIMT1, LUC7L2, TIAL1, CAP1, CAND1, HSP90AB1,
CLIC5, RPS2, PNP, PSMG2, EIF5B, ENO1, RPS25, ALYREF, NEDD8, PRKAB1, NOP58, RPS10, HBA2, SEPTIN7, LMNB1, PRPF8, PDHA1, API5, FEN1, MDM2, POLR3D, RPS13, RPL32, NOP9, CBL,
NPM1, PLOD1, MSI2, SNRPD1, CCDC124, HNRNPF, SUMO1, SRSF7, KPNB1, IGF2BP3, H1-1, SNRPE, PSMB6, HSPA1B, EIF3L, TJP1, PCM1, RBM12, CCT2, MPHOSPH10, HBG2, PSMC6, RPS14, RPA2, SDHB,
FXR1, SMARCC1, METAP2, RSL1D1, BUB3, ALDH18A1, PRDX2, EXOSC4, BCAR3, PPIA, HMGA1, RPL7, SNU13, RPN1, SYNCRIP, RPL18A, ATP5ME, TALDO1, ZC3H15, EIF3A, EEF1D, SRPRA, NAT10, CHCHD1, NELFA,
SEPTIN2, H2AC1, TOX4, YWHAH, ANP32B, ARRB1, PKM, NARS1, RPS29, SDCBP, ABCE1, ZC3H4, DNAJC9, SGPL1, STOM, XPO1, RPL12, EIF4A3, NDUFA2, PRPS2, UBE2L3, POP1, USP39, SCRIB, YWHAG,
USP7, BZW2, DHX30, SET, TP53, TTLL12, MYO18A, RAB5C, SNRNP70, FASTKD2, NDUFS1, SNRPA, PTBP1, COPA, MOGS, SLC2A1, MICU1, CKAP5, HDAC9, RPS16, GRB2, IGF2BP1, KIFC1, SRSF4, GNB2,
CHMP4B, GPKOW, TUBA1C, PHB1, PA2G4, PPIL1, ACIN1, SNX3, NOC4L, MCM7, SMU1, RAB7A, IQGAP1, DAB2, CWF19L1, RBM39, PAICS, RAB11B, DDX42, EBNA1BP2, TARS1, ACTR3, EIF6, STX4, KRT16,
PPID, ESYT1, UBE2N, DNMT1, PSMD2, U2SURP, GSTK1, SMARCA5, C1QBP
